Organism: Homo sapiens
Source: Enrichr library ARCHS4 Kinases Coexp
Set type: genes whose expression correlates most with the named gene across public RNA-seq samples
Resource: http://amp.pharm.mssm.edu/archs4

Genes (299):
DNM1, KCNC1, SEPTIN4, PNMA3, SCN1B, CAMK2A, PAQR6, FAM131B, SEPTIN5, CEND1, GABRD, CAMKK2, CLSTN1, CLCN4, TMEM59L, PRKAR1B, MDGA1, NMNAT2, NDRG2, CALM3, RP5-1187M17.10, PDZD4, KIF1A, STMN3, SLC6A7,
GABRA1, CACNG3, FRMPD4, CA8, SCN2B, NDRG4, PPP3R1, SLC22A17, CPLX2, SCAMP5, FBXO2, LMTK3, PSD2, YWHAH, RASD2, CNTNAP1, PHYHIP, NRGN, SYT2, TPPP, VAMP2, TMEM130, DLG2, KCNA1, VXN,
OLFM1, CALY, SNPH, ATP1A3, EPB41L1, PRRT1, ITPR1, GRID2, BRSK2, KCNS1, HPCAL4, SYNGR3, ATP2B3, JPH4, ALDOC, RIMS4, RAB3A, SERPINI1, PDXP, GPRC5B, CORO2B, APBB1, DNAJC6, CA11, MAPK8IP2,
SV2A, PI4KA, NAPB, NPTXR, LRTM2, SEPTIN3, GALNT9, GABBR2, KIAA0513, IQSEC2, PCP2, PGBD5, SYT11, MCF2L, NCDN, GRIN2C, RAP1GAP, MAP1A, SNCB, LGI3, TEF, DLGAP3, KCNAB1, MGAT5B, NPTX1,
KIF3C, PALM, TRPC3, SLC12A5, ADGRB2, DOCK3, FBXO41, FAM163B, CHD5, CRTC1, SOHLH1, KCTD8, RASGRF1, PITPNM3, HAPLN4, PPP2R2C, NRXN2, MAPK8IP3, ATP2B2, STX1B, SLC25A23, PLEKHB1, CTNND2, B3GAT1, OPCML,
SMIM10L2A, GABBR1, SH3GL2, ATP6V1G2, ASPHD1, TMEM151A, PLPPR4, TMEM151B, GNG13, DIRAS2, UNC13A, CALM1, ARHGEF4, PCP4, SLC6A17, KCNQ2, CABP1, CASKIN1, KLC2, UNC5A, CAMKV, REEP2, TCEAL6, PHF24, SPTBN4,
HRH3, SLC24A2, KCNH1, LYNX1, TUBB4A, CDK5R2, SRCIN1, CHN1, SNAP91, APBA1, APLP1, CAMK2B, SLC8A2, TMEM178A, KCNA2, PTGDS, GNAO1, CERS1, KNDC1, ZNF365, NXPH3, CCK, MTURN, SNAP25, ATP1B2,
SYT1, VSNL1, CPNE6, SYP, GRM1, CADM3, GDI1, CTXN1, KCNC3, HCN2, PVALB, CELF3, BSN, ADAM22, KCNH3, GNG3, PIANP, SEZ6L2, STX1A, CALB1, KCNJ9, ADAM11, RNF208, GALNT17, SYT7,
CLIP3, RIMS3, SV2B, TTC9B, PCDHGC5, CACNA1G, SMIM43, RAB6B, RBFOX1, ADORA1, PPFIA4, GPR162, KCNJ4, GRM4, SULT4A1, HPCA, SPTBN2, ASPNAT, SYN1, CDH22, PACSIN1, BRSK1, ADCY1, GAS7, NCS1,
PTPN5, C11orf87, HSPA12A, TSPAN7, NYAP1, KIF5C, APBA2, SCRT1, ATP6V0E2, PNMA8B, GRIN1, DUSP8, GABARAPL1, CPLX1, KIF5A, RPH3A, ASTN1, PPFIA3, GABRG2, AK5, ARHGEF25, CHRM1, RAB11FIP4, KCNT1, CLSTN3,
DLG4, MAP3K10, ENO2, KALRN, YWHAG, SYNGR1, RUNDC3A, ABCA2, STXBP1, NGEF, DNER, MAPRE3, PSD3, ARHGDIG, ITPKA, LRRC4B, PKD1, CPNE9, KIAA1549L, IDS, ADGRL1, HTR5A, DIRAS1, MAPK8IP1, AGAP2,
KCNIP4, TTBK1, JPH3, LINGO1, SYN2, CAMK2N1, RAPGEF4, CACNG7, GABRA6, DLGAP1, CNIH2, SLC17A7, THRA, PSD, B4GAT1, ARNT2, IQSEC3, TMEM179, PRRT2, ANKRD24, RBFOX3, ELAVL3, DDN, PRKCZ

Gene list: PRKCG human kinase ARCHS4 coexpression
